Organism: Homo sapiens
Source: miEAA, NPInter mature

microRNAs (20):
- hsa-miR-1228-3p
- hsa-miR-1915-3p
- hsa-miR-1976
- hsa-miR-21-3p
- hsa-miR-298
- hsa-miR-302c-3p
- hsa-miR-3143
- hsa-miR-3144-3p
- hsa-miR-329-3p
- hsa-miR-337-3p
- hsa-miR-362-3p
- hsa-miR-4287
- hsa-miR-4312
- hsa-miR-4320
- hsa-miR-433-3p
- hsa-miR-497-3p
- hsa-miR-498-5p
- hsa-miR-502-3p
- hsa-miR-587
- hsa-miR-744-3p

microRNA set: TOR1AIP1
